triglyceride transport (GO:0034197)
Homo sapiens, miEAA, GO Annotations indirect mature

microRNAs (60):
hsa-miR-103a-2-5p, hsa-miR-106a-5p, hsa-miR-106b-5p, hsa-miR-125a-3p, hsa-miR-150-5p, hsa-miR-155-5p, hsa-miR-17-5p, hsa-miR-186-3p, hsa-miR-20a-5p, hsa-miR-20b-5p, hsa-miR-26b-5p, hsa-miR-302a-3p, hsa-miR-302b-3p, hsa-miR-302c-3p, hsa-miR-302d-3p, hsa-miR-302e, hsa-miR-30c-5p, hsa-miR-30e-5p, hsa-miR-3116, hsa-miR-3187-3p, hsa-miR-3190-5p, hsa-miR-335-5p, hsa-miR-372-3p, hsa-miR-373-3p, hsa-miR-378a-5p,
hsa-miR-3934-5p, hsa-miR-4438, hsa-miR-448, hsa-miR-4495, hsa-miR-4529-5p, hsa-miR-455-5p, hsa-miR-4727-5p, hsa-miR-5001-3p, hsa-miR-512-3p, hsa-miR-519d-3p, hsa-miR-520a-3p, hsa-miR-520b-3p, hsa-miR-520c-3p, hsa-miR-520d-3p, hsa-miR-520e-3p, hsa-miR-520g-3p, hsa-miR-520h, hsa-miR-526b-3p, hsa-miR-640, hsa-miR-6516-3p, hsa-miR-661, hsa-miR-6738-3p, hsa-miR-6778-3p, hsa-miR-6790-3p, hsa-miR-6791-3p,
hsa-miR-6807-5p, hsa-miR-6821-3p, hsa-miR-6829-3p, hsa-miR-6836-3p, hsa-miR-6872-3p, hsa-miR-7151-3p, hsa-miR-764, hsa-miR-8064, hsa-miR-8485, hsa-miR-93-5p
